# PD118981

Organism: Homo sapiens
Source: Probes & Drugs

Targets (4):
- CYP3A4 (cytochrome P450 family 3 subfamily A member 4): biochemical pActivity 4.6
- ALOX15 (arachidonate 15-lipoxygenase): biochemical pActivity 5.9
- MAPT (microtubule associated protein tau): biochemical pActivity 4.9
- ALDH1A1 (aldehyde dehydrogenase 1 family member A1): biochemical pActivity 5.2
